Organism: Saccharomyces cerevisiae
Source: TFLink, small- and large-scale evidence

Targets (1):
- SOK1 (Sok1p)

Transcription factor: SER33 (phosphoglycerate dehydrogenase SER33)
